Organism: Homo sapiens
Source: Harmonizome dataset GO Biological Process Annotations 2015
Set type: biological process

Genes (34):
AMPD3, NUDT16, BAD, AK8, NUDT9, ENTPD3, CMPK1, NUDT7, NME7, NUDT5, RRM2B, AK9, AK2, NME3, NME9, AK7, RP2, ENTPD8, AK1, ENTPD2, NME5, NME1, DTYMK, AK3, NME8,
NUDT18, ENTPD1, RRM2, AK5, NME6, CMPK2, ENTPD4, GUK1, NME4

Set: nucleoside diphosphate metabolic process
The chemical reactions and pathways involving a nucleoside diphosphate, a compound consisting of a nucleobase linked to a deoxyribose or ribose sugar esterified with diphosphate on the sugar. (Gene Ontology, GO_0009132)
Link: http://amigo.geneontology.org/amigo/term/GO:0009132
